# GO0060596 mammary placode formation

Organism: Homo sapiens
Source: miEAA, miRWalk GO mature

microRNAs (12):
- hsa-miR-1226-3p
- hsa-miR-124-3p
- hsa-miR-128-3p
- hsa-miR-22-3p
- hsa-miR-221-3p
- hsa-miR-26a-5p
- hsa-miR-335-5p
- hsa-miR-628-3p
- hsa-miR-7-5p
- hsa-miR-744-5p
- hsa-miR-92a-3p
- hsa-miR-940
